2-methoxy-6-polyprenyl-1,4-benzoquinol methyltransferase activity
Dictyostelium discoideum, Gene Ontology annotations

Catalysis of the reaction: a 2-methoxy-6-all-trans-polyprenyl-1,4-benzoquinol + S-adenosyl-L-methionine = a 6-methoxy-3-methyl-2-all-trans-polyprenyl-1,4-benzoquinol + S-adenosyl-L-homocysteine + H+.

Identifier: GO:0008425
Synonyms: 2-polyprenyl-6-methoxy-1,4-benzoquinone methylase activity; 2-polyprenyl-6-methoxy-1,4-benzoquinone methyltransferase activity; coenzyme Q biosynthesis methyltransferase activity; coenzyme Q biosynthetic process methyltransferase activity
Parent terms: is a C-methyltransferase activity
Aspect: molecular function
Evidence codes: IBA biological aspect of ancestor; IEA electronic annotation; ISS sequence or structural similarity

Genes annotated directly (1):
- coq5 (ubiE/COQ5 methyltransferase family protein): enables, IEA; ISS; IBA
